# multiple familial trichoepithelioma 1

Organism: Homo sapiens
Source: Rat Genome Database disease ontology annotations
Evidence codes: IAGP association of genotype and phenotype

A facial dermatosis that has material basis in heterozygous mutation in the CYLD gene on chromosome 16q12.

Genes annotated directly (1):
- CYLD (CYLD lysine 63 deubiquitinase): IAGP from ClinVar; IAGP from OMIM; IAGP from ClinVar PMID:10835629; 1 more

Identifier: DOID:0061187
Synonyms: Brooke-Fordyce trichoepitheliomas; EAC; epithelioma adenoides cysticum of Brooke; hereditary multiple benign cystic epithelioma; MFT1
Parent terms: is a autosomal dominant disease; is a facial dermatosis
